# regulation of dendritic spine morphogenesis

Organism: Mus musculus
Source: Gene Ontology annotations
Aspect: biological process
Evidence codes: IBA biological aspect of ancestor; IEA electronic annotation; IGI genetic interaction; IMP mutant phenotype; ISO sequence orthology; ISS sequence or structural similarity

Any process that modulates the rate, frequency, or extent of dendritic spine morphogenesis, the process in which the anatomical structures of a dendritic spine are generated and organized. A dendritic spine is a protrusion from a dendrite and a specialized subcellular compartment involved in synaptic transmission.

Genes annotated directly (13):
- Abi2 (abl interactor 2): involved in, IMP PMID:15572692
- Abi3 (ABI family member 3): involved in, ISS
- Arhgap32 (Rho GTPase activating protein 32): involved in, IBA
- Arhgap33 (Rho GTPase activating protein 33): involved in, IBA; ISO
- Arhgap44 (Rho GTPase activating protein 44): involved in, IMP (occurs in hippocampal neuron) PMID:24352656; IBA
- Cdk5 (cyclin dependent kinase 5): involved in, IMP PMID:17143272
- Cdk5r1 (cyclin dependent kinase 5, regulatory subunit 1): involved in, IMP PMID:17143272
- Cfl1 (cofilin 1, non-muscle): involved in, ISS (occurs in hippocampal neuron); IEA; ISO
- Epha4 (Eph receptor A4): involved in, IMP PMID:17143272
- Lrrk2 (leucine-rich repeat kinase 2): involved in, IGI with UniProtKB:P23528 (occurs in striatum neuron) PMID:24464040; IEA; ISO
- Nlgn3 (neuroligin 3): involved in, IMP (occurs in hippocampal neuron; occurs in CA1 field of hippocampus) PMID:21808020
- Shank3 (SH3 and multiple ankyrin repeat domains 3): involved in, IMP PMID:21795692; IMP (occurs in hippocampal neuron) PMID:21795692
- Smad3 (SMAD family member 3): involved in, ISO; IEA

Genes annotated directly: involved in, ISS; ISO (4):
Kif1a, Pdlim5, Ppfia2, Zdhhc15

Genes annotated directly: involved in, ISO (5):
Abi3bp, Adam10, Arc, Dnm3, Ppp1r9a

Genes annotated directly: involved in, ISS; IBA; ISO (4):
Sipa1l1, Tanc2, Lzts3, Srcin1

Further genes annotated to more specific terms (43):
- Actr2 (actin related protein 2)
- Actr3 (ARP3 actin-related protein 3)
- Afdn (afadin, adherens junction formation factor)
- Baiap2 (brain-specific angiogenesis inhibitor 1-associated protein 2)
- Bhlhb9 (basic helix-loop-helix domain containing, class B9)
- Camk2b (calcium/calmodulin-dependent protein kinase II, beta)
- Caprin1 (cell cycle associated protein 1)
- Caprin2 (caprin family member 2)
- Cask (calcium/calmodulin dependent serine protein kinase)
- Cttn (cortactin)
- Cux2 (cut-like homeobox 2)
- Dbn1 (drebrin 1)
- Dhx36 (DEAH-box helicase 36)
- Dnm1l (dynamin 1-like)
- Dock4 (dedicator of cytokinesis 4)
- Dtnbp1 (dystrobrevin binding protein 1)
- Eef2k (eukaryotic elongation factor-2 kinase)
- Efna1 (ephrin A1)
- Elmo2 (engulfment and cell motility 2)
- Ephb2 (Eph receptor B2)
- Grm5 (glutamate receptor, metabotropic 5)
- Il1rapl1 (interleukin 1 receptor accessory protein-like 1)
- Itpka (inositol 1,4,5-trisphosphate 3-kinase A)
- Kalrn (kalirin, RhoGEF kinase)
- Lrp8 (low density lipoprotein receptor-related protein 8, apolipoprotein e receptor)
- Mapre3 (microtubule-associated protein, RP/EB family, member 3)
- Marcks (myristoylated alanine rich protein kinase C substrate)
- Mfn1 (mitofusin 1)
- Mfn2 (mitofusin 2)
- Ngef (neuronal guanine nucleotide exchange factor)
- Nlgn1 (neuroligin 1)
- Opa1 (OPA1, mitochondrial dynamin like GTPase)
- Pafah1b1 (platelet-activating factor acetylhydrolase, isoform 1b, subunit 1)
- Pak3 (p21 (RAC1) activated kinase 3)
- Pten (phosphatase and tensin homolog)
- Ptprd (protein tyrosine phosphatase receptor type D)
- Reln (reelin)
- Slc30a1 (solute carrier family 30 (zinc transporter), member 1)
- Stau2 (staufen double-stranded RNA binding protein 2)
- Tiam1 (T cell lymphoma invasion and metastasis 1)
- Ube3a (ubiquitin protein ligase E3A)
- Xlr3b (X-linked lymphocyte-regulated 3B)
- Xlr4b (X-linked lymphocyte-regulated 4B)

Identifier: GO:0061001
Parent terms: is a regulation of neuron projection development; is a regulation of anatomical structure morphogenesis; is a regulation of postsynapse organization
Regulates: regulates dendritic spine morphogenesis
Child terms with annotated genes: negative regulation of dendritic spine morphogenesis (9); positive regulation of dendritic spine morphogenesis (37)
